# Pons

Organism: Homo sapiens
Source: Enrichr library Human Gene Atlas
Set type: genes expressed above or below average in a tissue or tissue sample
Resource: http://biogps.org/downloads/

Genes (27):
- CADPS (calcium dependent secretion activator)
- CEP152 (centrosomal protein 152)
- DKFZP762M136
- DLEC1 (DLEC1 cilia and flagella associated protein)
- DYNC2H1 (dynein cytoplasmic 2 heavy chain 1)
- FOXD2 (forkhead box D2)
- GFRA4 (GDNF family receptor alpha 4)
- GPIHBP1 (glycosylphosphatidylinositol anchored high density lipoprotein binding protein 1)
- GRIN1 (glutamate ionotropic receptor NMDA type subunit 1)
- HSF4 (heat shock transcription factor 4)
- LOC151234
- LRFN1 (leucine rich repeat and fibronectin type III domain containing 1)
- MAST2 (microtubule associated serine/threonine kinase 2)
- MERTK (MER proto-oncogene, tyrosine kinase)
- NCOR2 (nuclear receptor corepressor 2)
- NPHS1 (NPHS1 adhesion molecule, nephrin)
- OPRM1 (opioid receptor mu 1)
- OR6B3 (olfactory receptor family 6 subfamily B member 3)
- PCDHAC1 (protocadherin alpha subfamily C, 1)
- PSMB1 (proteasome 20S subunit beta 1)
- RARG (retinoic acid receptor gamma)
- RIMBP2 (RIMS binding protein 2)
- RP3-340N1.3
- SLC25A41 (solute carrier family 25 member 41)
- SLC38A12 (solute carrier family 38 member 12)
- SLC39A11 (solute carrier family 39 member 11)
- TACR1 (tachykinin receptor 1)
